Organism: Drosophila melanogaster
Source: Gene Ontology annotations
Aspect: molecular function
Evidence codes: IBA biological aspect of ancestor; IDA direct assay; IEA electronic annotation; IKR key residues

Genes annotated directly (5):
- CG14717 (uncharacterized protein): enables, IBA
- CG2059 (uncharacterized protein): enables, IBA
- CG5966 (uncharacterized protein): enables, IEA
- puml (pummelig): enables, IBA
- sws (swiss cheese): enables, IDA PMID:18945896; IEA

Shown not to apply (1):
- Glt (Glutactin): enables, IKR PMID:2108864

Further genes annotated to more specific terms (132):
Ace, AlaRS, AlaRS-m, alpha-Est1, alpha-Est10, alpha-Est2, alpha-Est3, alpha-Est4, alpha-Est5, alpha-Est6, alpha-Est7, alpha-Est8, alpha-Est9, Apt1, beta-PheRS, bmm, CG10163, CG10357, CG10802, CG11029, CG11406, CG11598, CG11600, CG11601, CG11608,
CG1307, CG1309, CG13282, CG13562, CG14507, CG14903, CG15111, CG17097, CG17191, CG17192, CG17292, CG17327, CG18258, CG18284, CG18301, CG18302, CG18530, CG18641, CG1986, CG2772, CG3009, CG30503, CG31089, CG31091, CG3184,
CG31871, CG31872, CG34447, CG34448, CG3625, CG3635, CG3841, CG42237, CG4267, CG4582, CG4757, CG5068, CG5112, CG5162, CG5191, CG5355, CG5377, CG5412, CG5665, CG6094, CG6149, CG6271, CG6277, CG6283, CG6295,
CG6296, CG6414, CG6431, CG6472, CG6675, CG6753, CG6847, CG7329, CG7365, CG7367, CG7900, CG7910, CG8093, CG8839, clt, dob, Dtd, Est-6, Est-P, Est-Q, Est17, gas, GIIIspla2, GXIVsPLA2, Hmu,
Hsl, Hydr1, Hydr2, IleRS, IleRS-m, inaE, iPLA2-VIA, Jhe, Jhedup, LeuRS, LeuRS-m, Lip1, Lip2, Lip3, Lip4, mag, Nlg1, Notum, PAPLA1, Pgls, regucalcin, sfl, smp-30, sPLA2, Ssl2,
sxe2, Targ1, Targ2, Targ3, ThrRS, ValRS, ValRS-m

GO term: carboxylic ester hydrolase activity
Catalysis of the hydrolysis of a carboxylic ester bond.
Identifier: GO:0052689
Parent terms: is a hydrolase activity, acting on ester bonds
Child terms with annotated genes: aminoacyl-tRNA deacylase activity (12); peptidyl-tRNA hydrolase activity (4); arylesterase activity (2); cholinesterase activity (2); gluconolactonase activity (2); juvenile-hormone esterase activity (1); A2-type glycerophospholipase activity (10); sterol ester esterase activity (2); triacylglycerol lipase activity (57); 6-phosphogluconolactonase activity (1); short-chain carboxylesterase activity (3); monoacylglycerol lipase activity (9); alpha-amino-acid esterase activity (1); protein methylesterase activity (1); O-acetyl-ADP-ribose deacetylase activity (3); diphthine methylesterase activity (1); heparan sulfate N-deacetylase activity (1); B-type glycerophospholipase activity (1); carboxylesterase activity (27); FAHFA hydrolase activity (3); A1-type glycerophospholipase activity (7); palmitoleyl hydrolase activity (1)
